response to high light intensity
Homo sapiens, Gene Ontology annotations

Any process that results in a change in state or activity of a cell or an organism (in terms of movement, secretion, enzyme production, gene expression, etc.) as a result of a high light intensity stimulus.

Identifier: GO:0009644
Parent terms: is a response to light intensity
Child terms with annotated genes: cellular response to high light intensity (2)
Aspect: biological process
Evidence codes: IEA electronic annotation; ISS sequence or structural similarity

Genes annotated directly (2):
- SCN11A (sodium voltage-gated channel alpha subunit 11): involved in, IEA
- SLC24A4 (solute carrier family 24 member 4): involved in, ISS (occurs in cone photoreceptor outer segment)

Further genes annotated to more specific terms (1):
- SLC24A2 (solute carrier family 24 member 2)
